Organism: Homo sapiens
Source: Rat Genome Database disease ontology annotations
Evidence codes: IEP expression pattern; ISO sequence orthology

Genes annotated directly (9):
- LCN2 (lipocalin 2): ISO PMID:16153241
- MIR21 (microRNA 21): ameliorates, ISO PMID:27448447
- IRAK3 (interleukin 1 receptor associated kinase 3): severity, ISO PMID:25585690
- CXCL1 (C-X-C motif chemokine ligand 1): IEP PMID:33778054
- IL17A (interleukin 17A): ISO PMID:33778054
- PTPN11 (protein tyrosine phosphatase non-receptor type 11): ISO PMID:27330052
- IL6 (interleukin 6): ISO PMID:33778054
- STING1 (stimulator of interferon response cGAMP interactor 1): ISO PMID:29421524
- IL17F (interleukin 17F): ISO PMID:33778054

Further genes annotated to more specific terms (7):
- FCGR2A (Fc gamma receptor IIa)
- TAP2 (transporter 2, ATP binding cassette subfamily B member)
- MBL2 (mannose binding lectin 2)
- MUCL3 (mucin like 3)
- MUC5AC (mucin 5AC, oligomeric mucus/gel-forming)
- HLA-B (major histocompatibility complex, class I, B)
- MUC5B (mucin 5B, oligomeric mucus/gel-forming)

Disease: Haemophilus Infections
Infections with bacteria of the genus HAEMOPHILUS.
Identifier: DOID:9000109
Synonyms: Haemophilus infection; Hemophilus infection; Hemophilus infections; primary Haemophilus infectious disease
Parent terms: is a Pasteurellaceae Infections
Child terms with annotated genes: haemophilus meningitis (1); Diffuse Panbronchiolitis (6)
